Organism: Homo sapiens
Source: Harmonizome dataset COMPARTMENTS Text-mining Protein Localization Evidence Scores
Set type: cellular component
Association: protein-cellular component associations from automated text-mining of biomedical literature
Measurement: association by text-mining

Genes (313):
CYP26A1, SPX, MGAM, BFSP2, DECR1, TXN, PCK2, PCK1, DNAH8, EFS, ATP5PO, POGK, YME1L1, FBP1, SAMM50, ATP5F1E, RPL22, TGM1, HSPA4, MDH1, GLDC, FKBP2, MDH2, GPR152, RPL21,
RPL36, OLAH, RPL14, AIP, BRI3, RNASEH2A, RPS8, FES, TIMM22, RPL27, PRDX5, PTX4, SLC25A1, CARS1, HSPD1, GZMK, CCR10, SPMAP2, CTPS1, RPS3, HSPB8, DET1, RNH1, PYGB, PYGL,
HAO1, PYGM, HAO2, RPS18P12, UQCRFS1, RPS19, RPS18, FDXR, RPL28, PGP, NFYC, RPL12, HSP90AA1, SAMHD1, SOD2, SLC25A28, TRMT1, CLPS, HK1, SRP54, STK16, HOXC6, CGA, ATP11A, CACNB4,
PDP1, NVL, NPDC1, ABHD14A, PAPSS1, KLHL27, FBP2, CAT, LRRC25, GSR, SRI, PGAP3, SKIC2, ARPP21, KCNB1, CR1, CA1, DRAP1, SLC30A2, RPS2, DGKQ, LPO, GOT1L1, TXNDC9, AP1AR,
CD2, PPBPP1, CLPP, TPI1, HMBS, GLUL, HES4, PLOD1, NFU1, DHFR, GAPDH, CXXC5, PPP1R8, RPIA, NOC2L, UMPS, RIPK4, PDCL3, PNPT1, RPS11, RPL5, FBLIM1, DFFA, RPS16, EXTL3,
CSAD, RBBP9, NDUFAB1, SRL, RPL26, RPL8, BLVRB, ATP5PF, CXCL6, GGPS1, OVGP1, DNPH1, FECH, ALB, CNDP2, SNRPA, GADD45G, SIX2, CFAP410, LSS, ATP12A, SLC35B2, RHBDL1, ATP4A, RPL19,
EGLN2, SHMT1, NCF4, UNK, FEN1, ARL2, YJU2B, DGKA, RPL29, CSNK2A1, ZNF346, ZNF79, PGLS, SLC26A6, SLC25A17, LDHAL6B, SLC26A2, SYTL4, CHCHD4, SCX, LHB, CHL1, GFER, A4GALT, TNNT2,
CPLX1, NADK, HNMT, DGAT1, TNNI3, CDSN, TIMM17A, ACKR5, NBPF10, EN1, ADH1A, ATP5IF1, NMT1, NFYB, NFYA, MSH2, CHRM2, SLC27A1, YY1, ADAMTS2, OR10A4, PIN1, FBN1, PCSK7, NDC1,
RPL10AP3, RPL4, MPIG6B, CDIPT, RPS14, CLEC3B, RPL10A, RPL3, RPL7, RPS12, NOD2, LRBA, CAND2, SFTPA1, ENO3, PPOX, DDX21, RPL32, SNRNP40, CPN1, DDB1, RPS17, ALDOC, CRYZ, GET3,
TYRO3, ALDOB, PLA2G1B, RPL11, P4HB, ABO, ABCA1, ALDOA, LDHAL6A, TOB1, FH, CALM3, CALM2, CALM1, SMAD4, LDHC, SHMT2, GUSB, CA8, PTGDR, PNLIP, GZMM, CA7, CRYGD, SFTPB,
FKBP1A, PPIA, SERPINB6, TIMM23, DHRS2, COX4I1, VPS72, ASS1, GP1BA, TNFSF13B, KCNMA1, COL18A1, CUL2, MPG, RPH3A, NPR1, CLPB, GPX5, GPX4, RNASE1, DDX19B, GPX1, TTR, PFN4, PPIG,
IDH1, OTC, SRRM1, HIP1, PFN2, RACK1, ERVW-1, ME1, LARS1, PFN1, RPL35, SDHAF2, GPANK1, ASCC3, MSX2, FTL, FTH1, G6PD, TKT, BCHE, ALLC, NME3, TTN, HTRA1, TSPO,
NME4, LDHB, NIN, SLC25A16, TWIST1, CSN2, PYCR2, SELENOS, TRIM37, PYCR3, TES, RAB27A, EEF1A1

Gene set: chloroplast part
Any constituent part of a chloroplast, a chlorophyll-containing plastid with thylakoids organized into grana and frets, or stroma thylakoids, and embedded in a stroma. (Gene Ontology, GO_0044434)
